estrous cycle
Sus scrofa, Gene Ontology annotations

A type of ovulation cycle, which occurs in most mammalian therian females, where the endometrium is resorbed if pregnancy does not occur.

Identifier: GO:0044849
Parent terms: is a ovulation cycle
Aspect: biological process
Evidence codes: IEA electronic annotation; ISS sequence or structural similarity

Genes annotated directly (3):
- EGR1 (early growth response 1): involved in, IEA
- MDK (midkine): involved in, IEA
- PTN (pleiotrophin): involved in, ISS; IEA
